Gene list: par3
Species: Homo sapiens
Database: Harmonizome dataset GeneRIF Biological Term Annotations
Set type: biological term
Association: gene-biological term associations from literature-supported statements describing functions of genes
Measurement: association by literature curation

Genes (35):
AURKA, CDC42, CDH1, CRYAA, CRYAB, DDR1, DYNC1I2, EGFR, ELAVL1, F10, F2, F2R, F2RL1, F2RL2, F2RL3, F3, F7, GPSM2, HIF1AN, INSC, IQGAP2, ITGAV, MARK2, NFATC1, NUMB,
PARD3, PARD6A, PARD6B, PATJ, PLCB3, PPP1CA, PTK2, RAC1, SPTLC1, TP53BP2
